Organism: Homo sapiens
Source: ChEA3 tissue library, retina
Content: genes co-expressed with the factor in samples of this tissue

Co-expressed genes (300):
TMEM117, GAS2L1P2, LHX2, HSPB3, SMIM43, TSPAN15, GYG2, TNNC1, C1QTNF5, ASAP3, ELN, KIF26B, TMEM72, DUSP15, ASB12, ART5, MAN1C1, IL17RD, COL9A2, AQP1, FBLN2, DOK7, KLHDC10, TMEM132A, HAND2,
FZD8, CTSV, CLIC6, KLHL30, EPHB3, CDO1, PLAC9, CARNS1, CBX3P7, PMEL, IFTAP, FCGRT, HSD17B2, UPK3B, PLTP, DIPK1A, LEFTY2, FTLP14, IP6K3, PWWP3B, GAS2L1P1, MFAP2, CALHM4, MEST, CRISPLD1,
TSPAN6, ROR2, CDKN1C, TBPL1, SLC7A8, SLC30A10, ODAM, PODNL1, PDPN, SLC2A1, BIRC7, FAM174B, RNF128, CRELD1, TYR, APLP1, LGALS3BP, CST3, RPL13AP17, FLRT3, LHFPL6, TPD52L1, CYP27A1, ARHGEF3, NOG,
CA9, TMEM151A, SHC2, EMILIN3, RFTN1, BDH2, GSX2, SMO, PLD3, PIGS, KLHL31, CYTL1, MMP11, PLBD1, SNRPGP3, CDX1, PPP1R14A, KLK11, RP4-798A17.5, AL513122.2, DAAM2, TMEM191A, FOLR1, FBLN5, CLDN19,
PCDH7, BANF1P2, ABCC5, GALNT18, RP11-3K24.1, REEP5, SLC45A2, ADAMTSL4, LRRN2, IL17RE, RWDD3, CDK18, COL18A1, PRSS33, RPL39P40, TSPAN10, CDH3, PVALEF, EMID1, DVL3, CPVL, SFRP5, NAGLU, UTS2R, ATRAID,
POGLUT2, PLXNB1, GEM, PPFIBP2, TMEM191B, RPRM, CNPY3, TMEM255A, TPRN, PTK2B, ACP2, NPC2, TRAV8-3, CDH1, ACOX2, MT-CO1, SLC7A4, RDH5, KRTAP7-1, CABCOCO1, FEZ2, GULP1, METTL24, NELL2, SLC2A12,
LOXL4, MYRF, SLC18A3, ZMYND15, TMEM125, GPX7, LRCOL1, SPG21, TSPAN13, TMEM139, BMP4, CCNO, MDK, SHISA5, LCN12, TMEM98, TMEM235, TCF7L1, RBP1, XXYLT1, CLEC19A, ACP6, IDH2, AC007325.2, PRMT6,
CPZ, ANAPC13, COL8A2, ARL4A, MROH7-TTC4, GPR143, SERPINF1, SESN3, PLXND1, ITPKB, GAL3ST2, CPXM2, DPP7, DUSP4, COX4I2, TM7SF2, TUBA8, PLCD1, BCAM, CYB5D2, ALKAL1, OCA2, SEMA4G, GLDC, TEKT5,
TMEM86A, IL21, RPSAP44, SERPINF2, SPATA19, KLHDC8B, ANGPTL2, PRLR, SLC5A6, BAIAP2L2, GCA, SLC6A20, TMEM51, GLB1, BMP7, CYB5R1, COMMD6, KCND2, TRPV4, TTLL4, SLC35D3, ADAMTS7, SMIM19, SFTPD, RP11-62H7.2,
CLEC18A, CHID1, PRDM16, SIL1, RP11-644F5.10, PDGFD, CADM4, TMEM254, SLC16A14, ASPG, ERF, MFRP, CCDC8, OR51E2, ITLN2, SLC44A3, SLC29A4, TMEM164, LIPE, ENTREP1, VGLL4, PLD5, SOSTDC1, FRZB, PENK,
LINC03040, TBC1D3H, KNOP1P5, CHKA, BMP6, SPNS2, BMF, CCNP, RENBP, SLC26A7, CLCN2, UNC5D, COL9A3, CSF1R, PTGDS, PIP5K1C, ATP2C1, TRIL, FNDC1, ZBED3, TMEM8B, SCARB1, FAAH, IDUA, C22orf31,
P4HA1, MFAP4, PBX3, OBSCN, TRPC4, RNF103, LAMA2, ST3GAL4, INPP5K, SLC24A5, QPRT, TYRP1, RP11-369J21.13, LAYN, PYGM, NXN, NMRK2, LMAN2L, MEIS3P2, LGMN, STIM1, PIANP, RNF2P1, GBGT1, RP11-677M14.5

Transcription factor: DBX2 (developing brain homeobox 2)
